Gene list: Agranular insular area, dorsal part, layer 2/3
Species: Mus musculus
Database: Enrichr library Allen Brain Atlas
Set type: genes expressed above or below the brain average in a brain structure
Resource: http://www.brain-map.org/

Up-regulated or higher (301):
Pdia3 Sema4f OR7C1 Pak5 Arl5c Sh3gl3 Fcer2a Gipc1 Cfap68 Ep300 Krt20 Chic2 Tfec Gtf2h3 Zfp148 Ptn Gadl1 Col19a1 CYP4F22 Ndst2 Sart1 Hcfc2 Msln Gcc1 Fli1
Cdh10 Dnajc13 Fancg Pcsk9 Mep1a Wdr74 Polr2c Sh3bgrl3 Rag1 Or6f1 Zfp507 Myl4 Ciao2a Dnajb8 Dact2 Atxn7l3b Ubxn6 Ptbp1 Gart Lgals12 Zfp697 Mrpl27 Ttll1 Lrriq1 Ankrd34a
Ptf1a Dstn Kcna6 Raph1 Dbx2 Tnnc1 Ppm1g Negr1 Zfr Tbrg1 Ccdc25 Hace1 Dolpp1 Bnip3 Acvr1b Rnf138 Hdgf Dyrk1a Afap1l1 Slc35f2 ZNF362 Mras Oscp1 Lipt1 Aco1
Disc1 Klk5 Eif4a3 Lamb3 Tkt Polr3d Dpy19l1 Actr2 Ppp1r35 Bok Msrb2 Zdhhc9 Kctd11 Golga2 Secisbp2l Dsg2 Pnrc2 Ftmt Ankra2 Galnt11 Nvl Ube2e1 Alg6 Aknad1 Asxl3
Rbm18 Pir Il12a Trim26 Lnpep Nt5c Il11ra1 Trak2 Aggf1 Gask1a Zfp647 Fads3 Asb7 Il17a Hint2 Fjx1 Siglecg Rnf146 Gjb4 Abtb1 Clcn1 Arl5a MORC2 Smyd3 Plk4
Trib2 C11ORF57 Pex5 Ccdc116 Vps52 Arhgap17 Cnot7 Dedd Golga4 Plaat5 Calcrl C19ORF60 Mettl3 Synpo2l Pcdhb4 Mfsd11 Ahctf1 Asah1 Col9a2 Exosc2 Polr2k Ppm1m Actn4 Vsig2 Bcas2
Spaca3 Snx18 Pkdrej Cyba Ctnnd2 Dhx34 Adgrl2 Nectin3 Hes5 Rsph4a Thra Pnrc1 Efhd2 Sidt1 Yy1 Snx13 Tmem14a Or10p1 Ptpn1 Rhag Lins1 Dnmbp Ppm1k Evi2b LOC102723545
Kel Egr4 Mst1 C10ORF90 Xrcc6 Arhgap19 Htr2a Grpr Ralbp1 Rab9 Hacd2 Tex10 Gbp5 Etnk2 Prr14 Cox19 Bmp1 Ahrr Pik3r5 Fbxl2 Rdh12 Pik3r1 Oxsm Vps8 Ensa
Sox18 Tmem64 MS4A6A Paox Tor1aip2 Diablo Cnot1 Sel1l Fam171a2 Atoh8 Gadd45b Hgf Prkcsh Capn5 Fbf1 Ppp1r3c Foxm1 Rbm11 Tcf3 Pld4 Otud6a Ager Pakap Exoc8 Susd5
Fat3 Plod2 Rock1 Zbtb33 Vapa Dkk2 Pclo Klk9 Mtx2 Hdhd5 Ncstn H13 ZNF595 Ptrh1 Aasdhppt Dnajb12 Dynlt4 Adam10 Sh3bp5l Hoxc12 Wdr4 Fubp3 Txndc2 Zmynd15 Cwc25
P2rx7 Pacs1 Naa16 Fgfr1op2 Klhl36 Ucp1 B4galt6 Serpinb12 Apom Eefsec Muc15 Ccin Zbtb2 Mixl1 Chac1 Cask Grm3 Kiss1 Vkorc1l1 Pfkl Sumo1 Samd4b Urgcp Fbxo42 Mgat5b
Mon1b Cnnm3 Aga Llph Ehbp1 Sbno1 Wwc1 Tmem120b Cdyl2 Trpv2 Six1 Adamts9 Lrrc57 Ripk4 Fam120c C1ORF185 Tnfrsf11a Rab12 Ccr9 Eipr1 Tmem175 Trp53inp1 C4ORF26 Fgl1 St6gal2
Ctdp1

Down-regulated or lower (300):
Otop3, TAS2R16, Ptch1, Vcl, Mkrn3, Phf20, Ugt8a, Crebzf, Pmp22, Tube1, Itgb1bp1, Aspa, Pigh, Tspan2, Gfap, Spopl, Amigo2, C16ORF13, C1ORF228, Nipal4, Fnta, P4hb, Or56a4, Marco, Cat,
Tacr3, Fam174a, Upk3b, Glp1r, Atp13a4, Selenop, Zcchc12, Mgp, Lgi4, Gatm, Ces4a, Mbp, Rpgr, Apeh, Tmprss12, Hjurp, Spint1, Cryab, Sdr39u1, SERPINB1, Fgfr1, Odad1, Gsn, Prr18, Bcas1,
Cept1, Serpind1, Llgl1, Lmx1b, Degs1, Fgf9, Sgcg, Gjc3, Atp11c, Upf2, Slc4a9, Adipor2, Hmgcs2, Map2k6, Ranbp6, C20ORF96, Igf2, Asb17, Glis3, Klf7, Mtm1, Them4, Igsf10, Stat4, Dnpep,
Aldh1a2, ZNF726, Nipal1, Prr5l, Lamtor2, Orc3, P2rx5, Tektl1, Phldb2, MAGEA11, Txnrd1, Clic6, Atp5pf, Glul, Nek1, Chrm5, Plxnb3, Rgs17, Nek11, Mapk15, Gab1, Wdr72, Pdcl3, Idh1, Itga2,
Stard9, Tmem163, Fads6, C1ql2, C16ORF54, Ndufc1, Maged2, Ttk, Tbc1d16, Sp1, Gkap1, Cox16, Ctrc, Arhgef10, Ldlr, Ccnd3, Endod1, Arhgap12, Ece2, Pacs2, Snx22, Wnt2b, Elof1, Csrp1, C16ORF62,
Hmga1, Opalin, Pkd2l1, Ndrg1, Wscd1, Il10ra, Chchd1, Or4n5, Rgs16, Adgrf4, Nrbp1, Crebl2, G6pdx, Tbkbp1, Krt81, Iqsec1, Eci1, Unc5b, Mier1, Lvrn, Anxa2, Il1r1, Pabpc5, Atad5, Pank2,
Junb, Eif1b, Tmem190, Sntb1, Poc1b, Lrig1, Spink8, Nacc2, Ndufs8, Osbpl9, P2rx6, Ccdc137, Gjb6, Thsd4, Pafah1b3, Hemk1, Dlk1, Ell3, Gabrg1, Lrrc34, Tex11, St8sia4, Ca2, Trim28, Dock6,
Grid2ip, Pla2g7, Tespa1, Sncg, Dpysl3, Slc38a4, Pabir2, Glra2, Fancc, Pard6g, ZNF502, B3galt5, Tmem132c, Bpifc, Gpr22, Mog, Daam2, Rchy1, Gltp, Usp40, Dlec1, Plekhh1, TAS2R60, UTP14C, Nfe2l3,
Slc4a4, Elf2, Vsig10, Sema6d, Hc, Mthfd1, Entrep1, Padi2, Zswim1, Rps15a, Grb10, Slc25a39, Rcan3, Ift70b, Lrrc3c, Zfp423, Sparc, Tulp4, Kcnj10, Ppp1r27, Rec8, Mki67, Vgll1, Nrf1, Cd9,
Cyp26b1, Cachd1, Isca2, Lyrm1, Magel2, Ccdc61, Mtrr, Klf2, Nol7, Slc17a6, Mag, Lgals8, Gast, Eml3, Plekhg2, Col4a5, Olig1, Mmp15, Mobp, Immp2l, Itih3, C18ORF8, Prkra, Hormad1, Fgfr2,
Vwf, Cmtm5, Lgals2, Dmp1, Bcan, Scn7a, Tymp, Ano7, Dnajb7, Nr1h3, Slc44a1, Mustn1, S100a16, Sema5b, Hacd4, Wbp2nl, Jpt2, Prss42, Vwce, Pno1, Ntrk1, Mex3c, Slc4a2, Dpysl5, Klk6,
Gabra2, Rwdd2a, Septin2, Zswim2, Ttyh2, Pde6c, Steap2, Ghr, Mmp7, Rasgrp3, Hcrtr1, Higd1a, C11ORF74, C17ORF74, Ptgds, Coq7, Amy2b, Sh3bgrl2, Slc29a1, Slc12a2, Suox, Tspan6, Ltbp3, Taok2, Or51b6
